degenerative disc disease
Caenorhabditis elegans, Alliance of Genome Resources disease annotations

A bone deterioration disease that has material basis in gradual dehydration and tears located in intervertebral disc.

Identifier: DOID:90
Synonyms: degenerative intervertebral disc; degenerative intervertebral disk; Disc Degeneration; Disc Degradation; Disk Degeneration; Disk Degradation
Parent terms: is a bone deterioration disease
Evidence codes: IEA electronic annotation

Associated genes (11):
- atg-7 (Ubiquitin-like modifier-activating enzyme ATG7): implicated via orthology, IEA based on Atg7 (Rno)
- bec-1 (Beclin homolog): marker via orthology, IEA based on Becn1 (Rno)
- ced-2 (Cell death abnormality protein 2;SH3 domain-containing protein): marker via orthology, IEA based on Crk (Rno)
- cri-2 (Putative metalloproteinase inhibitor tag-225): implicated via orthology, IEA based on Timp1 (Rno)
- exc-7 (RRM domain-containing protein): marker via orthology, IEA based on ELAVL1 (Hsa), Elavl1 (Rno)
- F26E4.7 (FAS1 domain-containing protein): marker via orthology, IEA based on POSTN (Hsa), Postn (Rno)
- gsk-3 (Glycogen synthase kinase-3): marker via orthology, IEA based on GSK3B (Hsa)
- hif-1 (Hypoxia-inducible factor 1;PAS domain-containing protein): marker via orthology, IEA based on Hif1a (Rno)
- lgg-2 (Protein lgg;Protein lgg-2): marker via orthology, IEA based on Map1lc3a (Rno)
- zmp-5 (Peptidase metallopeptidase domain-containing protein): marker via orthology, IEA based on Mmp13 (Rno), Mmp3 (Rno) | implicated via orthology, IEA based on Mmp1 (Rno), Mmp13 (Rno)
- zmp-6 (Peptidase metallopeptidase domain-containing protein): marker via orthology, IEA based on Mmp13 (Rno), Mmp3 (Rno) | implicated via orthology, IEA based on Mmp1 (Rno), Mmp13 (Rno)
